microRNA set: DNA cytosine deamination (GO:0070383)
Species: Mus musculus
Database: miEAA, GO Annotations indirect mature

microRNAs (8):
- mmu-miR-335-3p
- mmu-miR-19b-3p
- mmu-miR-181b-5p
- mmu-miR-129-5p
- mmu-miR-155-5p
- mmu-miR-30b-5p
- mmu-miR-692
- mmu-miR-149-5p
